Tick paralysis
Homo sapiens, Enrichr library Rare Diseases AutoRIF Gene Lists

Set type: genes associated with a disease
Resource: https://amp.pharm.mssm.edu/geneshot/

Genes (16):
AFP APCS ARC BAD BOC CD4 CILK1 CRP ITCH KY MALL NUCLEOLIN RAN SP4 SRI STAR
